Organism: Homo sapiens
Source: CellMarker 2.0
Tissue: Cerebral organoid
Condition: normal

Marker genes (3):
- NEFL (neurofilament light chain): experiment (PMID 32051547)
- NEFM (neurofilament medium chain): experiment (PMID 32051547)
- PCP4 (Purkinje cell protein 4): experiment (PMID 32051547)

Cell type: Retinal ganglion cell, Cerebral organoid
Cell Ontology: CL:0000740
Papers: Glial cell diversity and methamphetamine-induced neuroinflammation in human cerebral organoids. Molecular psychiatry 2020 (PMID 32051547)
